Gene list: Metabolism Of Amino Acids And Derivatives R-HSA-71291
Species: Homo sapiens
Database: Enrichr library Reactome 2022
Set type: genes taking part in a curated pathway
Resource: https://reactome.org/download-data

Genes (364):
APIP, MARS1, PSMD12, HSD17B10, GLUD2, UROC1, RPS6, LDHD, SECISBP2, SERINC2, RPS3, PSMA8, RPLP0, AANAT, NDUFAB1, IYD, RPL37, IDO1, PHGDH, HPD, RPL19, MRPL13, PSMA4, ADO, RPL15,
RPL11, HIBCH, AASS, PSMA2, BHMT2, SERINC4, TSHB, CRYM, SHMT1, NMRAL1, RPL29, RPL6, AIMP1, UBA52, ASPNAT, DIO2, GAMT, AADAT, ACAD8, RPL30, TYRP1, ASS1, CDO1, MTR, RPLP2,
OGDH, AZIN2, DCT, EEFSEC, PSTK, RPL39, GSR, RPL32, LIPT2, CHGA, GCAT, DUOX1, RPL8, DUOX2, PSAT1, PSMB4, OAZ2, PSME3, DIDO1, PSMD5, ASPA, SLC36A4, QARS1, EPRS1, RPL23A,
AMT, ASRGL1, DAO, RPL13A, PYCR1, TYR, SLC25A44, BCKDHB, RPS27A, SLC38A1, RPS9, PSMC3, HOGA1, GSTZ1, RPL34, RPS16, PSMD8, RPS24, RPS14, IARS1, RPS11, QDPR, OAT, RPS4X, PSMB6,
RPL28, ATAT1, RPL3, RPL22L1, RPS4Y2, NAALAD2, PSPH, PAPSS1, RPLP1, GLDC, PDHA1, RPS25, GLUL, ALDH7A1, BCKDHA, FOLH1, SLC3A2, KARS1, SRR, RPL31, CKB, RPL4, RPS20, RPL12, PDHB,
MPST, SARS1, RPS2, KYAT1, SEM1, SEPHS2, TXN2, BCAT1, SERINC1, GPT2, KYAT3, ASPG, PSMC4, RIMKLB, PSMD14, SERINC3, TMLHE, RPL26L1, PSMB1, NPRL2, RPS7, SLC6A7, RPL35A, SARDH, CYP21A2,
PSMB11, GCDH, DBT, RPS8, SLC44A1, CSAD, ASMT, RPL37A, RPL35, FAU, PSMB7, LOC102724560, OCA2, PSMA5, AGXT, SEPSECS, RPS5, DIO3, PYCR3, LIPT1, SUOX, PIPOX, RPS15, SLC5A5, GLS2,
LIAS, RPL7, PSMC2, BHMT, ALDH18A1, OAZ3, PSMD6, CHDH, PRODH, PSMD13, GPT, HNMT, SRMS, PSME2, RIDA, RPL18, ECHS1, RARS1, SLC25A10, PPM1K, PSME4, PSMB5, FAH, PSMC1, SDSL,
IL4I1, PSMF1, DDO, RPL41, PAH, ETHE1, RPS17, DDC, PHYKPL, AZIN1, RPL36, BCKDK, RPL27A, RIMKLA, MAT1A, ENOPH1, RPL21, RPS23, GNMT, RPL22, MCCC1, CKM, HIBADH, ALDH9A1, HGD,
ALDH4A1, DLAT, RNASE12, AGXT2, GATM, GLUD1, PSMA3, AUH, PSMD11, INMT, CKMT2, SMOX, PSMB3, PEMT, ASL, MTRR, RPS27L, NNMT, PAPSS2, TINAGL1, RPS19, RPS13, ALDH6A1, RPS27, ASNS,
TSTD1, SLC25A12, GRHPR, EEF1E1, DHTKD1, RPSA, DARS1, CARNMT1, RPL7A, PXMP2, DLST, KMO, SLC25A15, SERINC5, FTCD, ACMSD, RPL10A, RPL3L, RPS28, RPL27, OTC, SLC6A11, HYKK, PSME1, SLC6A8,
NQO1, BBOX1, TPO, GOT2, CARNS1, AFMID, SLC45A2, IVD, PSMD3, RPL26, RPL23, RPS29, SCLY, AMDHD1, RPL14, RPL9, AIMP2, ACADSB, RPL36AL, PSMC5, SBDS, ADI1, PSMD7, TPH2, ARG2,
PSMD2, RPS15A, PSMB2, MTAP, DMGDH, PYCR2, RPS12, MCCC2, DBH, PSMD4, AHCY, IDO2, PDHX, SLC6A12, PSMD9, SLC25A13, SLC7A5, PSMB8, RPL36A, HAAO, HECA, HAL, KYNU, PSMA7, GCSH,
RPL18A, GADL1, BCAT2, RSL24D1, HAO1, TXNRD1, PRODH2, RPS10, RPL5, SLC25A2, GOLT1A, RPS21, AGMAT, PCBD1, RPS3A, RPL10L, PSMB10, PAOX, RPL39L, PSMC6, PSMA6, PDHA2, LARS1, TPH1, SQOR,
CKMT1A, SOAT1, RPS4Y1, VSIG2, RPL38, PSMB9, PSMA1, NAGS, SLC25A21, MRI1, PSMD10, TH, OAZ1, TDO2
